Organism: Drosophila melanogaster
Source: FlyBase gene groups

Cytosolic tryptophan-cca transfer rnas (TRNA-C-TRP-CCA) (8):
- tRNA:Trp-CCA-2-3 (transfer RNA:Tryptophan-CCA 2-3)
- tRNA:Trp-CCA-2-5 (transfer RNA:Tryptophan-CCA 2-5)
- tRNA:Trp-CCA-2-1 (transfer RNA:Tryptophan-CCA 2-1)
- tRNA:Trp-CCA-1-2 (transfer RNA:Tryptophan-CCA 1-2)
- tRNA:Trp-CCA-2-6 (transfer RNA:Tryptophan-CCA 2-6)
- tRNA:Trp-CCA-2-4 (transfer RNA:Tryptophan-CCA 2-4)
- tRNA:Trp-CCA-1-1 (transfer RNA:Tryptophan-CCA 1-1)
- tRNA:Trp-CCA-2-2 (transfer RNA:Tryptophan-CCA 2-2)

Gene group: Cytosolic tryptophan transfer rnas (TRNA-C-TRP)
Identifier: FBgg0000411
Parent terms: subgroup of Cytosolic transfer rnas (TRNA-C)
Child terms with annotated genes: Cytosolic tryptophan-cca transfer rnas (TRNA-C-TRP-CCA) (8)
